Organism: Mus musculus
Source: MSigDB 2026.2.Mm, Mammalian Phenotype Ontology

Members (9):
Cckbr, Clmp, Hecw2, Lmod1, Mir10b, Nos1, Npr2, P2ry14, Slc18a2

Gene list: MP_IMPAIRED_GASTRIC_PERISTALSIS
an increase in the time required for solids or liquids to leave the stomach and enter the intestines
Exact source: MP:0009854
